Organism: Homo sapiens
Source: Harmonizome dataset DisGeNET Gene-Disease Associations
Set type: disease
Association: gene-disease associations curated from genetic association studies
Measurement: genetic association by data aggregation from genome-wide association and other genetic association studies

Genes (21):
CCL2, KCNJ11, LEPR, POR, SOD1, IL33, FOXO1, CCL5, HNF1B, KCNQ1, GPX1, IL17F, SOD2, CAT, IL17A, AGT, ABCB1, ACE, LEP, ADIPOQ, CYP4F2

Gene list: Post Transplant Diabetes Mellitus
Link: https://www.disgenet.org/browser/0/1/0/C1504532
